# metanephric glomerular mesangial cell differentiation

Organism: Macaca mulatta
Source: Gene Ontology annotations
Aspect: biological process
Evidence codes: IEA electronic annotation

The process in which relatively unspecialized cells acquire specialized structural and/or functional features that characterize the glomerular mesangial cells of the metanephros as it progresses from its formation to the mature state.

Genes annotated directly (1):
- CD34 (CD34 molecule): involved in, IEA

Identifier: GO:0072254
Parent terms: is a glomerular mesangial cell differentiation; is a metanephric mesangial cell differentiation; part of metanephric glomerular mesangium development
